Organism: Gallus gallus
Source: Gene Ontology annotations
Aspect: biological process
Evidence codes: IEA electronic annotation

Genes annotated directly: involved in, IEA (5):
DPYD, NT5M, UPB1, UPP1, UPP2

GO term: dUMP catabolic process
The chemical reactions and pathways resulting in the breakdown of dUMP, deoxyuridine (5'-)monophosphate.
Identifier: GO:0046079
Synonyms: dUMP breakdown; dUMP catabolism; dUMP degradation
Parent terms: is a pyrimidine deoxyribonucleoside monophosphate catabolic process; is a pyrimidine deoxyribonucleotide catabolic process; is a dUMP metabolic process
